Organism: Homo sapiens
Source: miEAA, NPInter precursor

microRNAs (1):
- hsa-mir-1303

microRNA set: ZNF264
